HMDB Metabolites of Enzymes
Organism: Homo sapiens
Source: Harmonizome
Biomolecular interactions between metabolites and proteins, such as processing enzymes, curated from literature

Chondroitin 6'-sulfate: CHST3, CHST7
  A chondroitin sulfate in which the site of sulfation is carbon 6 of the N-acetylgalactosamine (GalNAc) sugar. (Chemical Entities of Biological Interest Ontology, CHEBI_18296)
Caspofungin: ABCB1, CYP3A4, SLC22A1, SLC22A6, SLCO1B1, SLCO1B3
11-cis-Retinyl palmitate: DGAT1, LRAT
  The 11-cis-isomer of retinyl palmitate. (Chemical Entities of Biological Interest Ontology, CHEBI_16254)
Propylthiouracil: DBH, MPO, TPO
Thromboxane B2: SLCO2B1
  A member of the class of thromboxanes B that is (5Z,13E)-thromboxa-5,13-dien-1-oic acid substituted by hydroxy groups at positions 9, 11 and 15. (Chemical Entities of Biological Interest Ontology, CHEBI_28728)
3-Oxoadipyl-CoA: ACAA1, ACAA2, EHHADH, HADH, HADHB
  The S-(3-oxoadipyl) derivative of coenzyme A. (Chemical Entities of Biological Interest Ontology, CHEBI_15490)
4-Hydroxybutyric acid: ADHFE1, AKR7A2
  A 4-hydroxy monocarboxylic acid that is butyric acid in which one of the hydrogens at position 4 is replaced by a hydroxy group. (Chemical Entities of Biological Interest Ontology, CHEBI_30830)
Carphenazine: DRD1, DRD2, DRD5
  A propanone that has formula C24H31N3O2S. (Chemical Entities of Biological Interest Ontology, CHEBI_51235)
Chlorhexidine: HNMT
  A bisbiguanide compound with a structure consisting of two (p-chlorophenyl)guanide units linked by a hexamethylene bridge. (Chemical Entities of Biological Interest Ontology, CHEBI_3614)
Trimethyl sulfonium: INMT
  A sulfonium compound in which the substituents on sulfur are three methyl groups. It is found in the midgut gland of the sea hare, Aplysia brasiliana, and exhibits probable ability to inhibit cholinergic responses. (Chemical Entities of Biological Interest Ontology, CHEBI_17434)
Levonordefrin: ADRA1A, SLC6A2
Cefoperazone: SLC22A11, SLC22A6, SLC22A7
2-Ethoxyethanol: ADH1C
Dyclonine: SCN10A
  N-Ethylpiperidine in which one of the hydrogens attached to the methyl group is substituted by a 4-butoxybenzoyl group. (Chemical Entities of Biological Interest Ontology, CHEBI_4724)
5beta-Cholestanone: AKR1D1
5-Methylcytosine: DNMT3A, DNMT3B, NSUN2, TRDMT1
PG(18:1(11Z)/20:4(5Z,8Z,11Z,14Z)): LPGAT1
Stavudine: SLC22A6
  A nucleoside analogue obtained by formal dehydration across positions 2 and 3 of thymidine. An inhibitor of HIV-1 reverse transcriptase (Chemical Entities of Biological Interest Ontology, CHEBI_63581)
Vindesine: CYP3A4, TUBB1
Lercanidipine: CACNG1, CYP2D6, CYP3A4, CYP3A5, CYP3A7
LysoPE(0:0/20:4(8Z,11Z,14Z,17Z)): ENPP2
Vigabatrin: ABAT, GABBR1
(R)-3-Hydroxybutyric acid: BDH1, BDH2
  The R-enantiomer of 3-hydroxybutyric acid. Involved in the synthesis and degradation of ketone bodies, it can be used as an energy source by the brain during hypoglycaemia, and for the synthesis of biodegradable plastics. (Chemical Entities of Biological Interest Ontology, CHEBI_17066)
5-Fluorodeoxyuridine monophosphate: TK1, TK2
  A pyrimidine 2'-deoxyribonucleoside 5'-monophosphate that has formula C9H12FN2O8P. (Chemical Entities of Biological Interest Ontology, CHEBI_2129)
Rimonabant: CNR1, CYP3A4
Phosphoserine: PSAT1, PSPH
Masoprocol: ALOX5, CYP2J2
Malic acid: FH, MDH1, MDH2, ME1, ME2, ME3
  A 2-hydroxydicarboxylic acid that is succinic acid in which one of the hydrogens attached to a carbon is replaced by a hydroxy group. (Chemical Entities of Biological Interest Ontology, CHEBI_6650)
6-Thioinosine-5'-monophosphate: HPRT1, IMPDH1, IMPDH2, ITPA, TPMT
Indole-5,6-quinone: TYR
  An indoledione that has formula C8H5NO2. (Chemical Entities of Biological Interest Ontology, CHEBI_27406)
